# developmental and epileptic encephalopathy 72

Organism: Rattus norvegicus
Source: Alliance of Genome Resources disease annotations
Evidence codes: IEA electronic annotation

A developmental and epileptic encephalopathy characterized by onset around 5 months of age of infantile spasms, hypsarrhythmia on EEG, and severely delayed psychomotor development with impaired or absent walking and language skills that has material basis in heterozygous mutation in the NEUROD2 gene on chromosome 17q12.

Associated genes (1):
- Neurod2 (neuronal differentiation 2): implicated via orthology, IEA based on NEUROD2 (Hsa)

Identifier: DOID:0112208
Synonyms: DEE72; early infantile epileptic encephalopathy 72; EIEE72; NEUROD2-RELATED CONDITION
Parent terms: is a early infantile epileptic encephalopathy; is a autosomal dominant disease; is a developmental and epileptic encephalopathy
